ethanol
Homo sapiens, DrugCentral

Targets (6):
- GABRB2 (gamma-aminobutyric acid type A receptor subunit beta2): ion channel
- GLRA1 (glycine receptor alpha 1): ion channel
- GABRA4 (gamma-aminobutyric acid type A receptor subunit alpha4): ion channel
- GRIN3A (glutamate ionotropic receptor NMDA type subunit 3A): ion channel
- GLRA2 (glycine receptor alpha 2): ion channel
- GABRD (gamma-aminobutyric acid type A receptor subunit delta): ion channel
